NONHSAG018857
Homo sapiens, miEAA, NPInter mature

microRNAs (14):
- hsa-miR-186-3p
- hsa-miR-106a-3p
- hsa-miR-526b-3p
- hsa-miR-152-3p
- hsa-miR-208b-3p
- hsa-miR-6835-3p
- hsa-miR-519d-3p
- hsa-miR-495-3p
- hsa-miR-499a-3p
- hsa-miR-330-3p
- hsa-miR-376c-3p
- hsa-miR-5688
- hsa-miR-93-3p
- hsa-miR-208a-3p
